Organism: Danio rerio
Source: FishEnrichr library Phenotype GeneRIF Predicted zscore
Set type: genes predicted for the term from their co-expression with genes already linked to it

Genes (110):
ccnd1, fgf3, has2, wls, vrtn, dld, bmp7a, qkia, sox11a, cdkn1ca, snu13b, rbmx, elavl1a, bmp2b, asb11, mych, gar1, ror2, wnt11, pou5f3, ssrp1a, myf5, foxi1, lfng, hspb1,
her1, rac1a, ddx39ab, vox, hes3, kri1, gata5, ybx1, fzd7a, slc43a1a, gbx1, dvl2, sox3, arf1, sfrp5, fbl, dkc1, ctcf, lpp, gata2a, gsc, alcamb, cyp26a1, eve1, lft1,
hdac1, bms1, pnn, gpc4, fgf8a, leo1, tbx16l, smo, nucleolin, nppa, amotl2a, metap2b, wnt2, olig4, selenoh, akap12b, sall4, gata6, pes1, meox1, wnt5b, sox11b, nkx2.7, tdgf1, wnt3,
psenen, cdx1a, ryk, bmp4, bhlha15, stm, smarca4a, cdx4, foxc1a, etv5b, nop10, id1, yap1, efnb2b, cdh2, nog1, snai1a, sae1, nusap1, foxa3, zfpm1, ddx27, crabp2b, vangl2, nipblb,
snw1, her7, fzd7b, etv4, hes6, dpy30, tbxta, apela, ezh2, tp53

Gene set: stem cell population maintenance
